PMC5005348-Table 2.XLSX-1 5 Fold Down-Transcript ID
Homo sapiens, Enrichr library Rummagene signatures

Study: PMC5005348
Set type: gene sets mined from supplementary tables of open-access papers
Resource: https://rummagene.com/

Labelled down (1411):
POU3F4, KCNJ10, PRIM1, DTL, EMX2, SEPTIN5, TMEM163, CD38, PCDH18, ADAMTS3, ZNF704, CENPV, PTPRZ1, NR2F2, ASF1B, PRKD1, EPB41L4B, RPS6KL1, ACVR2B, GRIN2B, PAIP2B, SULT1C4, RASSF2, SPC25, IGSF9B,
CHTF18, ZNF488, ARRB2, FREM2, PREX1, RAD21, CCDC30, PAX7, RASGEF1A, LYPD1, RCOR2, BGN, EGFR, CLCN4, HJURP, HMGCS1, CRABP1, PHLPP1, ANP32CP, HMGB1, TRPM8, HDGF, AP1S3, H1-10, FABP7,
BAALC, PTGIS, USP51, HPDL, TM7SF2, ANKRD10, PKDCC, LRRTM2, ABCD2, SEPTIN3, LMO1, CNPY1, CKB, TROAP, TLR3, FOXF2, AKR1B1, DACH1, ZNF22, ARHGDIB, SELE, TOP2B, SMO, HLA-DRB5, HLA-DRB1,
ADGRB3, SPIN4, CTCF, SPRY1, DNAJC6, FADS2, TNFRSF1B, RENBP, S100B, KIF18A, SLC10A4, FAM117B, MAP3K1, TRIP13, OLFML2B, DOCK4, CABP7, CEP70, NAMPT, PLEKHA7, SFRP1, CENPU, DEPDC1, KCNF1, MAOB,
ZNF600, SNTG1, EMP2, APOE, DVL2, SLC2A5, PCSK9, RNF112, KCNE3, ANLN, NIPSNAP2, SOX11, DUSP2, MAP2K6, NAP1L2, CDCA5, FAM167A, CRB2, CELF2, ENKUR, PPP1R1C, RIMS3, ALDH1L1, CD93, GABRQ,
PRRT1, CTNNAL1, EPB41L4A, TBX15, HLF, PPP1R14C, INSM1, NUP93, ALK, PI15, JAKMIP2, COX15, OLFML3, ATP1A2, MAST1, HUNK, GSX2, ZNF395, TSPAN7, HLA-DRA, TLE1, DHX40, MMP15, RNF157, MAGEH1,
CXCL5, FAM184B, FLRT2, LMNB1, SCD, CLEC11A, DNA2, PODXL2, TTYH2, ZNF296, FAM131B, FGF12, GPR137C, LGI2, HELLS, TRIM62, RRM1, AGT, PGM5, EFR3B, ABCA8, CHRNA5, HMGB2, SLCO2A1, UBE2T,
METRN, PFKFB3, DOCK11, LRRC4, TUBB2B, CNTNAP3C, ZNF711, MBOAT1, KIAA1958, GTSE1, DHCR24, COL26A1, EFNB3, ZBTB7C, FGD4, SOX4, E2F1, ZDHHC23, ZNF367, CHML, MAP6, TMEM132B, BMP2, NDC80, HAUS6,
RAB39B, CBX2, STC1, CHAF1A, TMEM164, ATP13A4, RBM20, BEX2, ANPEP, COL9A3, DLK1, FAT3, CKS2, DNALI1, TRERF1, CFI, MCM5, PKN3, MT1X, CGAS, WWOX, GINS4, CERS4, PTPRG, PDGFRL,
CDCA2, ADRA1D, TFAP2C, MT3, TSHZ1, PELI2, KDR, ACOT2, ZNF679, PDK3, MVB12B, GLB1L2, TWIST1, LCORL, NSUN7, FANCA, GMFG, NUDT11, SOX8, MARCKSL1, OLFM1, CCDC181, TEAD2, ABHD17C, MICA,
MLC1, PRKAR2B, CDH5, NEURL1B, ROBO4, PLAAT3, THRAP3, SORBS3, FAM43A, MAF, FMO4, BRIP1, PHF14, QPRT, NINL, XKR5, SUSD2, ARL4C, PADI2, TRH, GUSB, RAB3D, SP4, PCLAF, DACT2,
RNF150, TSPAN15, KLHL24, ATCAY, NKD1, KIF4A, ACOX2, SLC16A12, LRRC10B, EML6, PDZD2, KLHL14, EPHB1, WDR54, CENPC, ARHGEF16, ITGA7, TENT5B, SALL4, H3-3A, ASPNAT, KIF23, LIPG, PALD1, ADGRA1,
EPHB3, SYT11, ZNF735, NEIL3, ZNF722, LPIN1, FEZ1, RALGAPA2, PXMP2, CEP295, ITPR2, RTN1, GPRC5A, UBXN2B, MEIS1, DHRS13, CDCA3, BRD3, RND2, CCDC3, CENPI, MOB3B, LZTS1, ZNF292, CEP95,
LINGO1, PPM1H, KNTC1, CA14, C1R, LRAT, ADORA2A, ABCA3, ADAMTS4, ADCY1, ACACB, CRISPLD1, PTTG1, VWF, CXCL14, KIF14, TTLL6, SLIT1, PAX6, IGDCC3, PLXNA4, ACAT2, GXYLT2, TYMS, KLHDC7A,
SHISA2, NCAPD2, ESCO2, USP13, RNASEH2A, FAM135B, CRACD, LAMA1, SPSB4, FBN2, AKAP6, DIPK1B, CALHM5, LIX1, MSH6, E2F2, ARNT2, COL16A1, CD74, CD70, H1-0, GPRC5B, PDZRN3, DDAH2, PARP1,
CYRIA, NHSL1, DKK1, MERTK, FILIP1, PNMA2, MGARP, ADAMTS16, SPA17, CLMN, NPTX2, CENPE, KIF15, BLM, ACAN, OTUD3, PRKAA2, PPP1R1A, TRIM47, BSCL2, COL17A1, MYO10, MCUB, KCNT2, RIN3,
PHKG1, SLC38A3, B3GALT1, HSD17B7, FOXO1, LRRK1, PIK3R1, TMEM221, ARL6IP1, ALDH1A3, RAB31, KIF26A, HLA-DRB3, APOBEC3F, MEGF6, AURKB, MTTP, CPNE2, CNTNAP2, TMTC2, PER3, SLC16A14, DCAF12L2, CCDC170, FBL,
KLF3, TFPI, HS3ST4, SLC35F1, PROB1, PDGFRA, PLAC9, SOX21, TMEM170B, CDH20, RFX3, RPRM, MTMR4, NLGN1, ATP1A1, DPF3, RNFT2, SLFN13, WNT2B, APOBEC3H, KANK1, LHCGR, KRT81, B4GAT1, PREX2,
CHAF1B, GNPDA1, SOCS3, IFIT2, PCIF1, KDM3B, ACP6, DHFR, PLCG2, RLBP1, SPC24, TIMELESS, MTMR7, RASIP1, CNTNAP1, CCNB2, CA2, HEPACAM, FIBIN, SASH1, EGLN3, TUBB4A, NWD1, ERCC6L, MFHAS1,
B3GLCT, AZIN2, CHST2, TCP11L2, DCLK1, SETBP1, ZFP36L2, SAMD5, ZFP3, MIS18A, CHST6, SPTLC3, SEMA3A, COL2A1, ACOT1, EPC2, H2AX, ZHX2, SPAG5, PIK3C2B, TMEM229B, SAMD11, KCNN1, ZBTB12, ZIC5,
GRAMD4, SORL1, IL17RB, CHI3L1, RASSF10, SQLE, PPM1L, SEMA6B, SLC4A8, NYAP1, WDR86, NCAPG2, CD248, DNAH9, HNRNPK, ELOVL2, MAB21L2, FBXO5, EMID1, NKX6-2, GRID1, DARS2, NELFCD, PLEKHA6, CHST5,
CDC42EP4, CRISPLD2, MALT1, RNF208, SULT1E1, TTBK1, SET, FGFR3, GPM6B, CCDC18, PIEZO2, MDFI, STON2, ITGB8, TFPI2, MGMT, CRACR2A, BEX1, MYRIP, XKR4, NCAPH, PLA2G5, CNTNAP3B, SREBF2, CCNF,
KIF20A, ZNF423, CAPN5, MRFAP1, GAL3ST3, HSD11B2, MAGI2, TENM4, BST1, FANCI, CIITA, KCNMA1, BRINP1, MICB, CLDN23, ANKRD34B, PIPOX, MYCN, ANO1, STAC2, FAM181B, HLA-DMB, TCEAL5, SLC25A18, HNMT,
COL27A1, XRCC2, GPX3, CNTLN, EPB41L2, ARPIN, SETSIP, ALDH1A1, DAB1, KIF20B, ADORA1, PRPF38A, ATP6V0E2, ATP5F1C, TVP23A, HKDC1, CXCR4, CDC42BPG, NGFR, CD320, SHISA9, ZNF687, LRP3, KCNMB1, SNCAIP,
KLHDC8A, APOBEC3D, SIAH3, NRARP, ANP32A, GAS2L3, CCDC138, CHST10, AEBP1, PTCHD1, CERS1, ACBD7, ARID5B, KIFC1, TMSB15A, PLEKHG1, KCNE4, SLIT2, CYB5R2, MDK, GFAP, IBA57, UBA7, STK33, RIPK4,
CBLN4, HIRIP3, CENPM, SEMA5A, HCN1, GNG3, ZNF853, CPNE4, SACK1D, DBP, NUDT10, DAAM1, TONSL, LAPTM4B, ARHGEF39, PLCD3, SCUBE1, CIP2A, KLF15, TRIM59, SNTB1, TICRR, PSD, LONRF2, RAB20,
LRRTM3, C2CD5, RBSN, SULT1B1, KIF2C, LAMC3, PNMA3, SAPCD2, DHFR2, FANCD2, OTX1, CHN1, SESN3, B4GALNT3, EVA1C, RIPOR3, ADRA1B, ETAA1, MPPED2, CASKIN1, TKTL1, HLA-DOA, MDGA1, INSYN2A, GRK5,
NIBAN1, IGFLR1, DUSP4, HAPLN4, RPE65, DCAF12L1, B4GALT5, SHCBP1, HEYL, SYNDIG1, SLC18B1, CTXN1, JPH2, CDCA8, CNTN2, VSNL1, RTL5, TUNAR, TRIM67, PARD6B, FGF9, SLF2, ADORA2B, RHOB, MLLT6,
ARHGAP36, MTARC1, CPXM1, SMAD3, CYB5R5, FMNL2, NAALAD2, TOP2A, FAM110B, PAXIP1, OLFM2, FEZF2, THBD, DCHS1, MSI1, TRIM25, PIF1, CDKN2C, ZNF551, CSDC2, DYNC2I2, WSCD1, DSCC1, GPC2, INSIG1,
FLT1, NDRG4, LPAR4, PTPRJ, DENND2A, DPYSL2, LAMA4, DTX1, NTRK2, RTTN, TBC1D8, GINS2, MCM7, SLFN11, CCDC160, CLDN6, PDE7B, FAT2, ZNF436, CELSR2, CPXM2, HOOK1, EFNB1, ECT2, RCAN2,
MTHFR, ID2, SOX12, APC2, BCL2, ARVCF, CCL2, CLU, SOX13, PHYHIPL, APPL1, ARHGAP29, UBXN10, MT2A, ASXL3, ROBO3, KIAA1671, COL11A1, ITGA8, MAD2L1, DAB2IP, GLUD1, ZNF486, SERINC5, KIF11,
RFC2, XPR1, PLEKHG5, DDX46, NDP, RHPN2, FAT4, RND1, SLAIN1, LIG1, CCDC184, PLK1, NRXN3, CTNND2, RCBTB2, RAB33A, GPR162, GCHFR, STK32A, MASP1, FSD1, PELI1, KIF5C, PALM3, KCNA1,
PLA2G3, DCLRE1A, CA3, RFC4, OSR1, PRTG, CALB1, RTN3, GINS1, MTSS1, CHDH, ADAMTS15, ATAD2, NAPRT, SLC16A7, SLC35E2B, MYO5B, H2AZ2, CDH6, ABCA13, KCTD12, SPATA6, ID3, CEP128, CEP162,
DDX39A, CENATAC, SSRP1, NCAPG, AASS, CENPH, POU3F3, MTMR10, LDLRAD3, ACSF2, SCHIP1, PHF19, CEP192, SLC16A9, DAPK1, RHPN2P1, HHIP, ETV5, CDT1, TRIM66, SYT17, SERPINA5, CEP55, RSPO2, CCDC125,
ARHGAP11A, MNDA, COL9A2, MEX3A, ARG2, OBSL1, DOK6, TSPAN33, ABLIM1, ATP8B1, EPS8, SULT1C3, RTL3, SORBS2, NR2F1, HINT2, HLA-DQA2, MEGF11, ASCL1, GABRA3, FAM162B, GRPR, NR2E1, CNRIP1, NRP2,
RMI2, EMP1, THSD7A, KBTBD7, ZIK1, ZBED3, HS6ST1, FLRT1, BCL9, CXCL6, ITK, SMC1A, GATM, HLA-DRB4, TMEM200C, LPAR2, ENTREP2, SYNM, AGTPBP1, PRR15, SEL1L3, GNG4, DCSTAMP, LRRC32, STOX2,
TBX2, BBS2, MCM6, SFRP2, HSD17B14, CCDC88C, GPSM2, RGS3, AUNIP, ERC2, MVD, MKI67, FAM76B, EPHA7, RNF43, KIF1B, NBEAL2, RORB, DOK5, TMEM74, TAF9B, PHIP, LIPE, PDZD4, NCKAP5,
PMP2, CDC25C, CTSC, SNN, ATAD5, PLCE1, UNC13A, LRP1B, GLUD2, CACNG7, FAIM2, ALDH6A1, DOCK3, DCC, DNAAF11, CERK, FAR2, EN2, FRYL, ZBTB44, NCAPD3, ENHO, CYP7B1, PDE4B, DHRS3,
COL4A6, ZNF362, BBOX1, EEIG2, BDKRB2, FLVCR1, LGALSL, IRX2, CGN, LRRC4B, PROX1, PRR11, SLC29A2, OAF, LPL, CAVIN3, GRIA1, GSTM5, GEM, MBTD1, SKIDA1, EMILIN3, DKK2, CA8, LRIG1,
GCNT2, ADCY8, ZKSCAN8, NUP210, NKX6-1, IRX1, ST8SIA5, NPAS3, PRSS12, ITGA1, SUV39H1, APOBEC3B, CLCN6, MRFAP1L1, LMO2, USP6NL, EMC10, ANKRD35, KCNJ2, SV2A, RGS7BP, LIN7A, GLI3, IL1RAPL1, NFIX,
HNRNPF, JRK, CNTRL, CRYAB, SIGLEC15, ANKRD63, FAM53B, THEM6, PSMB8, PBK, ZNF493, PRPH, SERTM1, MNS1, CA11, CACNG4, TRAIP, SLC37A1, CDKN1B, PDXP, MED12L, ADAMTSL3, NKAIN3, SYNPO2, ABCB1,
SRGN, MREG, APOL6, FGD5, CP, MTSS2, LRRC58, ITPKB, COQ8A, COQ2, MAB21L1, SLC1A3, SIX2, GPRIN3, BORA, GNG7, MCM2, SEMA4G, LSAMP, CNTNAP3, HMGB3, MCM3, RHPN1, CCDC152, HASPIN,
TRDMT1, NPY, DIPK1C, ERI2, PROS1, SRD5A1, AQP5, IDH1, MEDAG, SEPTIN9, STMN4, TMPO, COL3A1, ASTN1, PIRT, POSTN, ARHGEF6, SFXN5, SOX2, EBP, ARHGAP12, ARHGAP20, UNK, C1QL1, ESPL1,
LMTK3, ADA, RABGAP1, PYHIN1, PSMB9, FLOT1, WFIKKN1, SERPINB9, IER5L, MAML3, PDK4, EEPD1, LRRN1, DRD1, SOX1, NGF, ATP10B, LRRCC1, FDFT1, CCNB1, EMILIN2, GAS1, BATF3, TK1, IDH2,
LRATD1, RAVER2, TENT5C, AXIN2, SMC4, FADS1, TBL1XR1, CPNE8, ALPK3, FAM89A, CNIH2, LYVE1, SHF, MGAM, GNAO1, SHISA3, MIS18BP1, EBF1, PRKCH, MSL2, NSD2, NHERF1, CFB, ADAMTS2, PPL,
KAZN, TSPAN11, NMU, FRMD4B, SHPK, ZNF506, FZD5, ARHGAP28, SPON1, GABRE, SLC5A3, UHRF1, FUT9, GLDC, IRS2, CDO1, ROM1, TMEM97, LMNB2, HMCN1, DNER, SELENBP1, NNAT, PM20D2, DLG3,
SHISAL1, KIAA1755, H2AZ1, NUDCD2, KCTD3, APCDD1, ZIC1, CABLES1, BRF1, TCEA3, PITPNM2, ITGA9, MAFB, ID4, CEBPD, GRIK3, CCDC89, BUB1, FBXO10, SEMA4D, CRACR2B, GNA14, ANKRD45, BRCA2, GRM3,
HNRNPM, NRSN1, HLA-DMA, APOBEC3G, HAAO, ZFHX4, PPIF, TFCP2L1, CLDN11, POLQ, ARX, IFITM3, LTBR, CEND1, SPATA13, SKA3, BMP7, ZNF536, GPR158, TMEM94, B4GALNT4, PCNT, CKAP2L, DRAXIN, PCDHGC3,
CCNG1, COLEC12, POLD1, ENPEP, FAM20C, FAXDC2, KIF4B, CDC20, NACC2, ADAMTS10, IL13RA2, PRUNE2, STING1, IGFBP6, GLIS1, BAMBI, TMTC1, NOTCH1, PSIP1, FJX1, FGFBP3, ZBTB8B, CIC, ZMIZ1, ATP5IF1,
GGA2, MAP3K9, BMP6, PTTG2, EXOSC8, KPNA2, HLA-DQA1, TMCO4, STOM, KCNJ8, SYT10, SALL2, RECQL4, PLXDC1, FASN, WFDC2, SCG2, RMI1, PGAP1, INPP5J, PPARGC1A, CRIP1, SERAC1, ANGPTL1, NALF2,
KSR1, MYO3A, CCDC97, IQGAP3, CEP68, RAPGEF5, SBK1, TEK, CCNA2, AGPAT5, SOX3, RPP25, SNX22, COL23A1, PAQR8, PTBP2, CENPF, ATOH8, CCDC150, ERI1, PLEKHH3, USP1, SEMA6A, B3GALT2, NPY2R,
NREP, NEXMIF, DBF4, FAM169A, ST6GALNAC3, NOP53, CXXC4, SLC24A3, TRABD2B, SIX1, SLC25A29, HEY2, PPP1R14A, LRP4, SLC35E2A, YPEL1, SERPINA3, MARCKS, LAPTM5, PDE3B, MYO5C, BCO1, IFITM2, TET1, MYO1D,
ANKFN1, NPTX1, WNK2, ASPM, MAPK8IP1, TRPC6, PGPEP1, KLHL29, BOC, NEK2, SALL3, ITGBL1, ACSS3, MXD3, LRRC3B, TIAM1, CDH11, A4GALT, HS6ST3, NCAN, ZKSCAN2, TCF7L1, DNAJC9, NID2, ZIC2,
RNF180, GDF10, SDK2, MAPK4, GSTM1, MAP2, DENND5B, MMP9, FZD4, POLA1, EPHB6, WASF3, RBM4B, ARHGAP42, GIPC3, MAN1C1, SOCS6, NBEA, GPM6A, PRKAG2, JAM2, MYBL2, RRAGD, LRP2, IGF2BP3,
MOXD1, MSH2, TRIB2, TPH1, POLE, GAREM2, CDK19, SCUBE3, PARP9, ASTN2, CASQ1, NYNRIN, KHDRBS1, SLC22A23, KIF24, ADGRL3, AMOT, CDK1, NUP107, DNAJC18, MCCC1, H3-5, USP24, PTN, PTTG3P,
CEMIP, CPT1A, IFI30, PLPP3, FOS, TACC3, BEND5, ACTR3B, GBX2, ST8SIA3, SMC3, RARA, CTTNBP2, BARD1, COLGALT2, BCHE, HMGN2, FBXL14, PEAR1, DMRTA2, LTBP1, ECSCR, NFIB, ZIC3, BUB1B,
A2M, CADM4, IQGAP2, DDIT4, DPYSL5, TPX2, ATP1B2, OIP5, AMIGO3, DZIP3, CORIN
